# negative regulation of double-strand break repair

Organism: Danio rerio
Source: Gene Ontology annotations
Aspect: biological process
Evidence codes: ISS sequence or structural similarity

Any process that stops, prevents or reduces the frequency, rate or extent of double-strand break repair.

Genes annotated directly (1):
- rnf169 (ring finger protein 169): involved in, ISS

Further genes annotated to more specific terms (8):
tp53bp1 parpbp helb cgasa firrm klhl15 si:ch211-127m7.2 polq

Identifier: GO:2000780
Parent terms: is a negative regulation of DNA repair; is a regulation of double-strand break repair
Regulates: negatively regulates double-strand break repair
Child terms with annotated genes: negative regulation of double-strand break repair via homologous recombination (7); negative regulation of double-strand break repair via nonhomologous end joining (1)
